GO term: protein folding
Species: Gallus gallus
Database: Gene Ontology annotations
Description: The process of assisting in the covalent and noncovalent assembly of single chain polypeptides or multisubunit complexes into the correct tertiary structure.
Identifier: GO:0006457
Parent terms: is a cellular process; part of protein maturation
Child terms with annotated genes: 'de novo' protein folding (7); protein folding in endoplasmic reticulum (6); protein refolding (15)
Aspect: biological process
Evidence codes: IBA biological aspect of ancestor; IDA direct assay; IEA electronic annotation; ISS sequence or structural similarity

Genes annotated directly (5):
- TBCD (tubulin folding cofactor D): involved in, IBA; IEA; ISS
- HSPB1 (heat shock protein family B (small) member 1): involved in, IEA; ISS
- CRTAP (cartilage associated protein): involved in, IDA (results in maturation of collagen type III trimer) PMID:19419969
- P3H1 (prolyl 3-hydroxylase 1): involved in, IDA (results in maturation of collagen type III trimer) PMID:19419969; IEA
- PPIB (peptidylprolyl isomerase B (cyclophilin B)): involved in, IDA (results in maturation of collagen type III trimer) PMID:19419969; IEA; IBA

Genes annotated directly: involved in, IEA (50):
- TCP1 (t-complex 1)
- GRPEL2 (GrpE like 2, mitochondrial)
- ZMYND10 (zinc finger MYND-type containing 10)
- PPIL1 (peptidylprolyl isomerase like 1)
- DNAJB2 (DnaJ heat shock protein family (Hsp40) member B2)
- HSPE1 (heat shock protein family E (Hsp10) member 1)
- LYRM7 (LYR motif containing 7)
- DNAJA4 (DnaJ heat shock protein family (Hsp40) member A4)
- FKBP6 (FK506 binding protein 6)
- CDC123 (cell division cycle 123)
- RIC8A (RIC8 guanine nucleotide exchange factor A)
- HSPA9 (heat shock protein family A (Hsp70) member 9)
- GRPEL1 (GrpE like 1, mitochondrial)
- CHORDC1 (cysteine and histidine rich domain containing 1)
- DNAJA3 (DnaJ heat shock protein family (Hsp40) member A3)
- RIC8B (RIC8 guanine nucleotide exchange factor B)
- MKKS (MKKS centrosomal shuttling protein)
- PPIL2 (peptidylprolyl isomerase like 2)
- PFDN5 (prefoldin subunit 5)
- CCT3 (chaperonin containing TCP1 subunit 3)
- RIC3 (RIC3 acetylcholine receptor chaperone)
- DNAJB11 (DnaJ heat shock protein family (Hsp40) member B11)
- LOC776067 (E3 SUMO-protein ligase RanBP2-like)
- BAG3 (BCL2 associated athanogene 3)
- PFDN1 (prefoldin subunit 1)
- CD74 (CD74 molecule)
- DNAJC7 (DnaJ heat shock protein family (Hsp40) member C7)
- DNAJA1 (DnaJ heat shock protein family (Hsp40) member A1)
- CLU (clusterin)
- WDR83OS (WD repeat domain 83 opposite strand)
- A0A8V0YJG8
- TOR1A (torsin family 1 member A)
- LOC776719 (V-type proton ATPase catalytic subunit A-like)
- PPIC (peptidylprolyl isomerase C)
- MESDC2 (mesoderm development candidate 2)
- ERO1A (endoplasmic reticulum oxidoreductase 1 alpha)
- NPPC (natriuretic peptide C)
- CWC27 (CWC27 spliceosome associated protein homolog)
- CCT5 (chaperonin containing TCP1 subunit 5)
- CLPX (caseinolytic mitochondrial matrix peptidase chaperone subunit)
- DNAJA2 (DnaJ heat shock protein family (Hsp40) member A2)
- PDRG1 (p53 and DNA damage regulated 1)
- HYPK (huntingtin interacting protein K)
- A0A8V1AFM6
- COX14 (COX14, cytochrome c oxidase assembly factor)
- PPIL3 (peptidylprolyl isomerase like 3)
- COA3 (cytochrome c oxidase assembly factor 3)
- LOC425431 (dnaJ homolog subfamily A member 1-like)
- PSMD9 (proteasome 26S subunit, non-ATPase 9)
- LOC107049500 (peroxisomal biogenesis factor 19-like)

Genes annotated directly: involved in, IBA (31):
- AHSA2 (AHA1, activator of heat shock 90kDa protein ATPase homolog 2)
- ZPR1 (ZPR1 zinc finger)
- PDILT (protein disulfide isomerase like, testis expressed)
- PDIA2 (protein disulfide isomerase family A member 2)
- CDC37L1 (cell division cycle 37 like 1)
- FKBP8 (FK506 binding protein 8)
- P4HB (prolyl 4-hydroxylase subunit beta)
- UNC45A (unc-45 myosin chaperone A)
- HSPA4L (heat shock protein family A (Hsp70) member 4 like)
- QSOX2 (quiescin sulfhydryl oxidase 2)
- AHSA1 (activator of Hsp90 ATPase activity 1)
- NUDCD3 (NudC domain containing 3)
- QSOX1 (quiescin Q6 sulfhydryl oxidase 1)
- PPIH (peptidylprolyl isomerase H)
- TXNDC5 (thioredoxin domain containing 5)
- PDIA4 (protein disulfide isomerase family A member 4)
- PDCL2 (phosducin like 2)
- PTGES3L (prostaglandin E synthase 3 (cytosolic)-like)
- PDIA3 (protein disulfide isomerase family A member 3)
- DNLZ (DNL-type zinc finger)
- NUDC (nuclear distribution C, dynein complex regulator)
- FKBP1B (FK506 binding protein 1B)
- ST13 (ST13 Hsp70 interacting protein)
- HSPA4 (heat shock protein family A (Hsp70) member 4)
- DNAJC18 (DnaJ heat shock protein family (Hsp40) member C18)
- HSPH1 (heat shock protein family H (Hsp110) member 1)
- LOC107048995 (endoplasmic reticulum resident protein 27-like)
- FKBP1A (FK506 binding protein 1A)
- A0A8V0X6B3
- UNC45B (unc-45 myosin chaperone B)
- NUDCD2 (NudC domain containing 2)

Genes annotated directly: involved in, IEA; IBA (31):
- PPIG (peptidylprolyl isomerase G)
- CALR3 (calreticulin 3)
- HSP90AA1 (heat shock protein 90 alpha family class A member 1)
- PPIE (peptidylprolyl isomerase E)
- HSP90B1 (heat shock protein 90 beta family member 1)
- DNAJB6 (DnaJ heat shock protein family (Hsp40) member B6)
- CANX (calnexin)
- PFDN4 (prefoldin subunit 4)
- NKTR (natural killer cell triggering receptor)
- DNAJB5 (DnaJ heat shock protein family (Hsp40) member B5)
- PPID (peptidylprolyl isomerase D)
- PPIA (peptidylprolyl isomerase A)
- CCT8 (chaperonin containing TCP1 subunit 8)
- HSPD1 (heat shock protein family D (Hsp60) member 1)
- CCT2 (chaperonin containing TCP1 subunit 2)
- DNAJB4 (DnaJ heat shock protein family (Hsp40) member B4)
- PFDN6 (prefoldin subunit 6)
- SUMF2 (sulfatase modifying factor 2)
- LOC121107545 (prefoldin subunit 2-like)
- A0A8V0ZS95
- CCT6A (chaperonin containing TCP1 subunit 6A)
- CLGN (calmegin)
- HSP90AB1 (heat shock protein 90 alpha family class B member 1)
- DNAJB1 (DnaJ heat shock protein family (Hsp40) member B1)
- TRAP1 (TNF receptor associated protein 1)
- CALR (calreticulin)
- CCT7 (chaperonin containing TCP1 subunit 7)
- CCT4 (chaperonin containing TCP1 subunit 4)
- DNAJC25 (DnaJ heat shock protein family (Hsp40) member C25)
- PPIF (peptidylprolyl isomerase F)
- DNAJB13 (DnaJ heat shock protein family (Hsp40) member B13)

Genes annotated directly: involved in, IBA; IEA (9):
CDC37, DNAJB12, DNAJB14, DNAJC5, ERP44, FKBP4, FKBP5, FKBP9, PTGES3

Further genes annotated to more specific terms (20):
- CRYAA (crystallin alpha A)
- ERO1B (endoplasmic reticulum oxidoreductase 1 beta)
- HSPA5 (heat shock 70kDa protein 5 (glucose-regulated protein, 78kDa))
- TELO2 (telomere maintenance 2)
- HSPA14 (heat shock protein family A (Hsp70) member 14)
- ERP29 (endoplasmic reticulum protein 29)
- DNAJC3 (DnaJ heat shock protein family (Hsp40) member C3)
- HSPB2 (heat shock protein family B (small) member 2)
- PBDC1 (polysaccharide biosynthesis domain containing 1)
- HSPA2 (heat shock protein family A (Hsp70) member 2)
- LONP1 (lon peptidase 1, mitochondrial)
- A0A8V0ZRL8
- SDF2 (stromal cell derived factor 2)
- HSPA13 (heat shock protein family A (Hsp70) member 13)
- HSPA8 (heat shock protein family A (Hsp70) member 8)
- SELENOF (selenoprotein F)
- ENTPD5 (ectonucleoside triphosphate diphosphohydrolase 5)
- DNAJC2 (DnaJ heat shock protein family (Hsp40) member C2)
- DNAJC10 (DnaJ heat shock protein family (Hsp40) member C10)
- CRYAB (crystallin alpha B)
